Organism: Mus musculus
Source: MSigDB 2026.2.Mm, Mammalian Phenotype Ontology

Members (61):
Akap17b, Aph1a, Atp1b1, Axin1, Casp8, Ccdc160, Ccnf, Cluap1, Cyfip1, Ddx11, Dll3, Ehbp1, Enpp2, Ep300, Erbb2, Fgfr1, Fn1, Foxa2, Foxc2, Furin, Gmeb2, Gt(ROSA)26Sor, Hes1, Hira, Hus1,
Ift46, Ift88, Ipmk, Itga5, Itgb1, Jag1, Kdm2b, Kdm6a, Kmt2b, Ldb1, Med12, Mib1, Msgn1, Mthfd1, Ncstn, Nog, Notch1, Nup133, Nup50, Plpp3, Pofut1, Ppox, Pten, Ptk7, Ptpn11,
Ptpn12, Rprd2, Ss18, Ssbp3, T, Tbx6, Tedc2, Tfrc, Tgfbr1, Urm1, Wnt3a

Gene list: MP_KINKED_NEURAL_TUBE
twists or kinks in the embryonic neural tube
Exact source: MP:0003400
